Organism: Rattus norvegicus
Source: miEAA, miRWalk GO mature

microRNAs (1):
rno-miR-23b-3p

microRNA set: GO0043235 receptor complex
